BARHL2 (BarH like homeobox 2)
Homo sapiens, ChEA3 tissue library, circulatory

Content: genes co-expressed with the factor in samples of this tissue

Co-expressed genes (300):
AC009494.3 AC078899.4 AC092578.1 ABHD17AP9 MRPL2P1 CNN2P11 AC114973.1 VDAC1P10 STMN1P2 NUCLEOLINP2 RP11-804H8.5 ACTG1P12 RP5-1170D6.1 RP11-466J24.1 CTC-447K7.1 FABP3P2 LDHBP3 ATP5MFP3 PKLR RP3-339A18.3 CNN2P10 RP11-1036E20.7 DEFB123 OR7E121P AL022344.2
BAGE5 KRT17P3 IGLVI-38 OR7E106P OR6B3 CCNJP1 MEAF6P1 PHKG1P1 MYH1 AC005682.6 SULT1C2P2 RP11-134G8.2 RP11-166J22.1 RP13-395E19.4 MYBPC1 OR52E6 B3GNT3 FAM47DP PCMTD1P1 AC087499.5 AC009963.6 APLNR RTN4RL1 HMGB3P30 IFNNP
AC108039.3 RP11-123G9.1 ATP5F1BP1 ELOCP24 RPL19P18 RPSAP25 BIRC8 MTND4LP22 NKAIN2 AC090453.1 RP4-718P11.1 PCMTD1P7 ASCL1 NXT1P1 SLC6A6P1 GAL3ST3 FAM163B MSRB1P1 OXGR1 ALG1L7P CICP26 RP3-406A7.1 ACTN3 AC243790.1 CACNA1S
ALDOAP2 GAPDHP37 GLYATL1P4 PVALB GDF3 MYOD1 DAQB-331I12.15 GJA4 ASS1P11 COL6A4P2 JPH3 CST9L ZC2HC1B BMP6P1 PCDHB7 RP1-203P18.1 HMGN2P13 MAP1LC3P CTD-2108O9.4 RP11-147B8.1 AK4P3 TMEM221 TPT1P8 RP11-307F22.2 RPSAP55
CH25H FAM86LP SLC44A5 RP11-45P15.2 AC111200.7 NOS1 CPXM1 RBP1 DLL1 MRPS15P1 CYP4X1 PRDX2P2 KRT8P1 MMP24 ITLN1 POTEJ SHISAL2B CLEC3B GRHL3 OLFML2A OR13G1 NUS1P2 TMCC3 CASR AC008155.2
IL9 OR56A3 NPPC RFPL3 MESTP3 TAAR1 CTC-507E12.1 RP11-597A11.3 AC114755.4 RPL29P3 KERA ZNF423 DYNLL1P1 AHCYL2 SLC30A3 RP3-406A7.5 MYH4 BCRP5 PLVAP CDCP2 TMEM238L C1orf226 SLC29A4P1 AC107983.4 GDPD5
TRBV29-1 RASSF10 GAPDHP51 AP001342.1 SPATA16 MMP28 PHF5AP1 RP11-183G22.1 ZNF467 RPL7AP15 DYNC1I1 SPANXN5 LRRC4 CTB-50L17.2 AR LTO1P1 CYCSP33 SDHDP2 CH17-64J14.6 RP11-109P14.8 AC012512.1 RPL3P2 ZNF280A ADGRL1 RPL21P54
GAS2L1P1 EEF1A1P27 FOLH1B PDE9A MMP15 STATH FOXC2 PCDHB18P CTC-312O10.2 ACKR4 SULF1 KCNJ18 ARHGAP28 KRT35 PIK3C2B HAPLN3 COL23A1 RP11-190G13.4 RAB6B MYL1 NREP RPSAP45 KCTD9P6 RASSF9 CPE
CLRN3 RAMP2 RP11-336N8.2 TFPI2 GPR150 PCDHB3 TNFRSF11A GPR146 ZNF322P1 GS1-345D13.1 CBX3P1 PIK3R3 NTN1 HS6ST1P1 PNLIPRP2 LL0XNC01-37G1.2 LDLRAD3 CH17-184J24.1 AC073072.7 RP11-307I14.2 RP11-429H5.1 RPLP0P11 ZNF362 RP11-671M22.4 CTD-2228K2.2
CTD-2160D9.1 TSPAN5 RHOT1P1 SLCO2A1 NPIPB8 RP11-549A6.1 ELN RP1-49C23.1 RP3-329A5.1 TBC1D3P2 OTOS MAGEH1 CH17-53B9.2 CIMIP6 PEBP1P2 AC092570.4 UBE2F-SCLY MESTP4 SERPINH1P1 IL11RA RP1-144F13.4 GUCY1A1 FLRT2 AHCYP7 KCTD12
RP11-44N12.4 AQP5 RP13-582O9.6 RPA2P2 MATN2 POLR2MP1 ADGRA2 MN1 MAFB RP11-382M14.1 GRPR ANAPC10P1 SLC26A7 NOS2P1 MMP16 RP11-174O3.1 AC011043.1 ZBED3 OR51AB1P OBP2A RALGAPA2 GATA3 RPL13P RP11-328J14.2 PCDHB4
RUNX1T1 MUC13 RP11-568G20.2 RP3-391O22.3 PRRG1 CICP3 RNASE1 GAGE2A RP11-745A24.3 MYH2 AQP1 PLTP RP11-214K3.25 GLTPP1 ACE NOS1AP RPSAP8 PCDHGB6 EIF4EP3 DDX43P3 BGN MYCL ZNF299P RP11-274B18.3 SLC18A3
